# Anemia, Iron-Deficiency

Organism: Homo sapiens
Source: Harmonizome dataset HuGE Navigator Gene-Phenotype Associations
Set type: phenotype
Association: gene-phenotype associations by automated GWAS curation
Measurement: genetic association by text-mining

Genes (32):
- ARHGEF3 (Rho guanine nucleotide exchange factor 3)
- SLC40A1 (solute carrier family 40 member 1)
- TF (transferrin)
- TCN2 (transcobalamin 2)
- CACNA2D3 (calcium voltage-gated channel auxiliary subunit alpha2delta 3)
- TMPRSS6 (transmembrane serine protease 6)
- HFE (homeostatic iron regulator)
- MTR (5-methyltetrahydrofolate-homocysteine methyltransferase)
- GSTT1 (glutathione S-transferase theta 1)
- BTBD9 (BTB domain containing 9)
- DRD2 (dopamine receptor D2)
- TFR2 (transferrin receptor 2)
- SLC11A1 (solute carrier family 11 member 1)
- F5 (coagulation factor V)
- GSTM1 (glutathione S-transferase mu 1)
- COPZ1 (coat protein complex I subunit zeta 1)
- TNF (tumor necrosis factor)
- F2 (coagulation factor II, thrombin)
- RFC1 (replication factor C subunit 1)
- HBE1 (hemoglobin subunit epsilon 1)
- VDR (vitamin D receptor)
- UGT1A1 (UDP glucuronosyltransferase family 1 member A1)
- MTRR (5-methyltetrahydrofolate-homocysteine methyltransferase reductase)
- HBB (hemoglobin subunit beta)
- MTHFR (methylenetetrahydrofolate reductase)
- TNFRSF1B (TNF receptor superfamily member 1B)
- TNFRSF1A (TNF receptor superfamily member 1A)
- HLA-DQB1 (major histocompatibility complex, class II, DQ beta 1)
- JAK2 (Janus kinase 2)
- BMP2 (bone morphogenetic protein 2)
- CYP1A1 (cytochrome P450 family 1 subfamily A member 1)
- APOE (apolipoprotein E)
